Organism: Candida parapsilosis CDC317
Source: Gene Ontology annotations
Aspect: biological process
Evidence codes: IEA electronic annotation

Genes annotated directly (2):
- CPAR2_600830 (uncharacterized protein): acts upstream of or within, IEA
- CPAR2_802170 (uncharacterized protein): acts upstream of or within, IEA

Further genes annotated to more specific terms (33):
- ACO2 (aconitate hydratase)
- CPAR2_108650 (mitochondrial 37S ribosomal protein mS35)
- CPAR2_201820 (mitochondrial 54S ribosomal protein mL57)
- CPAR2_203600 (mitochondrial 54S ribosomal protein mL43)
- CPAR2_207190 (mitochondrial 54S ribosomal protein mL40)
- CPAR2_400010 (tRNA adenylyltransferase)
- CPAR2_601990 (uncharacterized protein)
- RPO41 (DNA-directed RNA polymerase)
- SUV3 (ATP-dependent RNA helicase)
- tA(UGC)3mt
- tC(GCA)2mt
- tD(GUC)6mt
- tE(UUC)5mt
- tF(GAA)4mt
- tG(UCC)3mt
- tH(GUG)3mt
- tI(GAU)1mt
- tK(UUU)4mt
- tL(UAA)3mt
- tL(UAG)1mt
- tM(CAU)5mt
- tM(CAU)6mt
- tN(GUU)4mt
- tP(UGG)4mt
- tQ(UUG)4mt
- tR(ACG)3mt
- tR(UCU)4mt
- tS(GCU)2mt
- tS(UGA)3mt
- tT(UGU)3mt
- tV(UAC)2mt
- tW(UCA)1mt
- tY(GUA)4mt

GO term: mitochondrial gene expression
The process of transcribing and translating the mitochondrial genome (mtDNA) to produce at least a subset of oxidative phosphorylation (OXPHOS) proteins, 2 rRNAs, and mitochondrial tRNAs, which are critical for ATP production. Protein maturation is included when required to form an active form of a product from an inactive precursor form.
Identifier: GO:0140053
Parent terms: is a gene expression
Child terms with annotated genes: mitochondrial RNA processing (2); mitochondrial transcription (1); mitochondrial translation (30)
